GO term: recombinational repair
Species: Rattus norvegicus
Database: Gene Ontology annotations
Description: A DNA repair process that involves the exchange, reciprocal or nonreciprocal, of genetic material between the broken DNA molecule and a homologous DNA region.
Identifier: GO:0000725
Parent terms: is a DNA repair; is a DNA recombination
Child terms with annotated genes: double-strand break repair via homologous recombination (128); recombinational interstrand cross-link repair (2); mitochondrial double-strand break repair via homologous recombination (1)
Aspect: biological process
Evidence codes: IBA biological aspect of ancestor; IEA electronic annotation; ISO sequence orthology; NAS non-traceable author statement

Genes annotated directly (3):
- Rhno1 (RAD9-HUS1-RAD1 interacting nuclear orphan 1): involved in, IBA
- Zgrf1 (zinc finger, GRF-type containing 1): involved in, ISO
- Hrob (homologous recombination factor with OB-fold): involved in, IEA

Complexes and other annotated entities (1):
- Ku70:Ku80 complex: involved in, NAS PMID:9362500

Further genes annotated to more specific terms (128):
- Ankle1 (ankyrin repeat and LEM domain containing 1)
- Ap5s1 (adaptor related protein complex 5 subunit sigma 1)
- Ap5z1 (adaptor related protein complex 5 subunit zeta 1)
- Aste1 (asteroid structure-specific endonuclease 1)
- Atm (ATM serine/threonine kinase)
- Aunip (aurora kinase A and ninein interacting protein)
- Blm (BLM RecQ like helicase)
- Brca1 (BRCA1, DNA repair associated)
- Brca2 (BRCA2, DNA repair associated)
- Brd9 (bromodomain containing 9)
- Cdc7 (cell division cycle 7)
- Chd4 (chromodomain helicase DNA binding protein 4)
- Dmc1 (DNA meiotic recombinase 1)
- Epc1 (enhancer of polycomb 1)
- Ercc4 (ERCC excision repair 4, endonuclease catalytic subunit)
- Ercc4l1 (excision repair cross-complementing rodent repair deficiency, complementation group 4-like 1)
- Ercc5 (ERCC excision repair 5, endonuclease)
- Exd2 (exonuclease 3'-5' domain containing 2)
- Fan1 (FANCD2 and FANCI associated nuclease 1)
- Fancb (FA complementation group B)
- Fancm (FA complementation group M)
- Gen1 (GEN1 structure-specific endonuclease)
- Gins2 (GINS complex subunit 2)
- Gins4 (GINS complex subunit 4)
- H2ac1 (H2A clustered histone 1)
- H2ac10 (H2A clustered histone 10)
- H2ac12 (H2A clustered histone 12)
- H2ac18 (H2A clustered histone 18)
- H2ac20 (H2A clustered histone 20)
- H2ac21 (H2A clustered histone 21)
- H2ac23 (H2A clustered histone 23)
- H2ac25 (H2A clustered histone 25)
- H2ac4 (H2A clustered histone 4)
- H2aj (H2A.J histone)
- H2ax (H2A.X variant histone)
- Haus3 (HAUS augmin-like complex, subunit 3)
- Hells (helicase, lymphoid specific)
- Helq (helicase, POLQ-like)
- Hist1h2ac (histone cluster 1 H2A family member C)
- Hist1h2af (histone cluster 1 H2A family member F)
- Hist1h2ah (histone cluster 1 H2A family member H)
- Hist1h2ai (histone cluster 1, H2ai)
- hist1h2ail2 (histone cluster 1, H2ai-like2)
- Hist1h2al1 (histone cluster 1 H2A family like 1)
- Hist1h2an (histone cluster 1, H2an)
- Hist2h2aa2 (histone cluster 2 H2A family member A2)
- Htatsf1 (HIV-1 Tat specific factor 1)
- Hus1 (HUS1 checkpoint clamp component)
- Inip (INTS3 and NABP interacting protein)
- Ino80 (INO80 complex ATPase subunit)
- Ints3 (integrator complex subunit 3)
- Kash5 (KASH domain containing 5)
- Kat5 (lysine acetyltransferase 5)
- Kdm4d (lysine demethylase 4D)
- LOC100910554 (histone H2A type 1-like)
- LOC120093168 (nuclear ubiquitous casein and cyclin-dependent kinase substrate 1-like)
- Mbtd1 (mbt domain containing 1)
- Mcm2 (minichromosome maintenance complex component 2)
- Mcm3 (minichromosome maintenance complex component 3)
- Mcm4 (minichromosome maintenance complex component 4)
- Mcm8 (minichromosome maintenance 8 homologous recombination repair factor)
- Mcm9 (minichromosome maintenance 9 homologous recombination repair factor)
- Mcmdc2 (minichromosome maintenance domain containing 2)
- Meiob (meiosis specific with OB-fold)
- Mms22l (MMS22-like, DNA repair protein)
- Morf4l1 (mortality factor 4 like 1)
- Mre11 (MRE11 double strand break repair nuclease)
- Mus81 (MUS81 structure-specific endonuclease subunit)
- Nabp1 (nucleic acid binding protein 1)
- Nabp2 (nucleic acid binding protein 2)
- Nbn (nibrin)
- Nsmce1 (NSE1 component of SMC5/6 complex)
- Nsmce2 (NSE2 SUMO ligase component of SMC5/6 complex)
- Nucks1 (nuclear casein kinase and cyclin-dependent kinase substrate 1)
- Palb2 (partner and localizer of BRCA2)
- Pogz (pogo transposable element derived with ZNF domain)
- Poll (DNA polymerase lambda)
- Poln (DNA polymerase nu)
- Ppp4c (protein phosphatase 4, catalytic subunit)
- Psmd14 (proteasome 26S subunit, non-ATPase 14)
- Rad21l1 (RAD21 cohesin complex component like 1)
- Rad50 (RAD50 double strand break repair protein)
- Rad51 (RAD51 recombinase)
- Rad51ap1 (RAD51 associated protein 1)
- Rad51b (RAD51 paralog B)
- Rad51c (RAD51 paralog C)
- Rad51d (RAD51 paralog D)
- Rad52 (RAD52 DNA repair protein)
- Rad54b (RAD54 homolog B)
- Rad54l (RAD54 like)
- Rbbp8 (RB binding protein 8, endonuclease)
- Rec8 (REC8 meiotic recombination protein)
- Recql (RecQ like helicase)
- Recql5 (RecQ like helicase 5)
- Rev3l (REV3 like, DNA directed polymerase zeta catalytic subunit)
- Rfwd3 (ring finger and WD repeat domain 3)
- Rmi1 (RecQ mediated genome instability 1)
- Rmi2 (RecQ mediated genome instability 2)
- Rnf138 (ring finger protein 138)
- Rnf138l1 (ring finger protein 138 like 1)
- Rnf169 (ring finger protein 169)
- Rpa1 (replication protein A1)
- Rpa2 (replication protein A2)
- Rpa3 (replication protein A3)
- Rpa3l1 (replication protein A3 like 1)
- Samhd1 (SAM and HD domain containing deoxynucleoside triphosphate triphosphohydrolase 1)
- Sem1 (SEM1 26S proteasome subunit)
- Sfpq (splicing factor proline and glutamine rich)
- Sfr1 (SWI5-dependent homologous recombination repair protein 1)
- Slx1b (SLX1 homolog B, structure-specific endonuclease subunit)
- Slx4 (SLX4 structure-specific endonuclease subunit)
- Smc5 (structural maintenance of chromosomes 5)
- Smc6 (structural maintenance of chromosomes 6)
- Spidr (scaffold protein involved in DNA repair)
- Swi5 (SWI5 homologous recombination repair protein)
- Swsap1 (SWIM-type zinc finger 7 associated protein 1)
- Tonsl (tonsoku-like, DNA repair protein)
- Top3a (DNA topoisomerase III alpha)
- Topbp1 (DNA topoisomerase II binding protein 1)
- Ube2n (ubiquitin-conjugating enzyme E2N)
- Wdr48 (WD repeat domain 48)
- Wrn (WRN RecQ like helicase)
- Xrcc2 (X-ray repair cross complementing 2)
- Xrcc3 (X-ray repair cross complementing 3)
- Yy1 (YY1 transcription factor)
- Zfyve26 (zinc finger FYVE-type containing 26)
- Zmynd8 (zinc finger, MYND-type containing 8)
- Zswim7 (zinc finger, SWIM-type containing 7)
